Cell type: Dendritic cell, Brain, Glioblastoma
Species: Mus musculus
Database: CellMarker 2.0
Cell Ontology: CL:0000451
Papers: Immune phenotyping of diverse syngeneic murine brain tumors identifies immunologically distinct types. Nature communications 2020 (PMID 32764562)
Tissue: Brain
Condition: Glioblastoma

Marker genes (5):
- Itgax (integrin alpha X): experiment (PMID 32764562)
- Cd86 (CD86 antigen): experiment (PMID 32764562)
- Ptprc (protein tyrosine phosphatase receptor type C): experiment (PMID 32764562)
- Fcgr1 (Fc receptor, IgG, high affinity I): reported as CD64; experiment (PMID 32764562)
- MHCII: experiment (PMID 32764562)
